Organism: Homo sapiens
Source: Enrichr library ProteomicsDB 2020
Set type: proteins with high abundance in a cell line or tissue by mass spectrometry
Resource: https://www.proteomicsdb.org/

Genes (683):
AACS, AASDHPPT, ABCB10, ABCD3, ABHD10, ABR, ACADSB, ACIN1, ACTR10, ACTR5, ADAT1, ADPRH, ADPRS, AGK, AHDC1, AIG1, AKAP8, AKT1, ALG5, ALOX5, ANAPC5, AP3B1, AP3M1, AP4B1, APC,
APEH, APH1A, APOBEC3F, APOL2, APOL3, APPL1, ARAF, ARFGAP2, ARHGAP17, ARHGAP30, ARHGAP39, ARHGEF2, ARHGEF7, ARID1A, ARIH2, ARL2, ARL6IP6, ASH2L, ASMTL, ATAD3B, ATF1, ATL2, ATP6V0D1, AURKAIP1, AURKB,
B4GALT5, BARD1, BATF, BAZ2A, BCL2L13, BCOR, BCS1L, BLMH, BMS1, BTBD16, BUD13, C1GALT1, C1orf167, C1orf35, C1orf50, C8orf33, CAB39, CAMK1D, CAMK4, CARS2, CASP10, CASP6, CASZ1, CBFA2T2, CCDC12,
CCDC25, CCDC91, CCM2, CD38, CDC27, CDC50A, CDK11B, CDK5RAP1, CDK5RAP3, CDKN2AIP, CENPV, CEP152, CHD1L, CHD8, CHERP, CLASP1, CLCNKB, CLEC16A, CLIP2, CLN6, CLPTM1L, CMTM6, CNOT2, COG6, COG8,
COMMD10, COPS5, COPS7A, COQ9, COX11, COX6C, CPSF1, CPSF3, CPSF4, CPSF7, CR2, CREG1, CRNKL1, CRYM, CSK, CSPP1, CSTF2T, CSTF3, CUEDC2, CXorf38, DACH1, DAP3, DCAF8, DCTN5, DCUN1D5,
DDHD1, DDX1, DDX19B, DDX28, DDX42, DDX49, DDX51, DDX55, DDX60, DENND1C, DENND2D, DENND4A, DENND4B, DESI1, DHRS4, DHTKD1, DHX33, DHX37, DNAH17, DNAJB12, DNAJC8, DNM2, DNMBP, DOCK10, DOCK8,
DPH5, DPP9, DTD1, DUSP11, DYNC1LI1, EAF1, ECHDC1, ECPAS, EED, EGLN1, EHBP1, EIF2AK3, EIF2B4, EIF2D, EIF4G3, ELF1, ELMO2, ELP1, ELP3, ELP4, EMC10, EPC1, EPHB6, EPS15, ERAP1,
ERAP2, ERCC4, ETNK1, EVI5, EXOC2, EXOSC10, EXOSC5, FAAP100, FABP3, FAH, FAHD2A, FAM111A, FAM149B1, FAM184A, FARS2, FASTKD5, FBXO11, FBXO4, FBXW2, FCER1G, FCHSD2, FHIT, FHOD1, FIP1L1, FLOT2,
FNTA, FSAF1, FYTTD1, GALK1, GALK2, GALNT2, GAS2, GATAD2A, GBF1, GEMIN2, GEMIN6, GET4, GIMAP2, GNG2, GNG7, GOLGA2, GOLGA3, GOLPH3, GOLPH3L, GPAT4, GPATCH4, GPR107, GPX4, GRM1, GSK3A,
GSS, GSTCD, GSTM2, GTF2F2, GTF2I, GTF2IRD1, GTF3C1, HAAO, HARS2, HCFC1, HDLBP, HEATR1, HEATR5B, HECTD1, HK2, HLA-DRB5, HLA-E, HMBS, HPS6, HSF1, HSPA4L, HTT, HUWE1, IFIT3, IFIT5,
IKZF3, IL2RG, IMP3, INPP5B, INTS11, INTS3, INTS4, IPO9, IRF2, IRF8, ITGA4, ITGB8, ITPK1, KCNAB2, KDM2A, KDM3B, KDM5A, KDM5C, KDM6A, KIAA0930, KIF13B, KIF3A, KPNA4, KRT78, KYAT1,
KYAT3, KYNU, LACTB, LANCL1, LARP1, LARP4B, LARP6, LATS1, LIPA, LMTK2, LOXHD1, LRRC40, LRRFIP1, LSM12, LSS, LYST, MAEA, MALT1, MANSC1, MAP2K7, MAP7D3, MAPK12, MAPKAPK5, MED1, MED12,
MED17, MED4, MED6, MEF2C, METTL16, METTL8, MGAT2, MIMS1, MKNK2, MLLT1, MMAA, MNAT1, MOGS, MON2, MOV10, MPV17, MRPL19, MRPL28, MRPL34, MRPL39, MRPL40, MRPL41, MRPL43, MRPL58, MRPS12,
MRPS2, MRPS23, MRPS26, MRPS31, MRPS6, MRRF, MSTO1, MT-ND2, MTCH1, MTF2, MTFP1, MTG1, MTMR14, MTPAP, MTX2, MYADM, MYBBP1A, MYD88, MYO1E, MYOC, NAA10, NAA30, NAA35, NAA50, NCALD,
NCAPH, NCAPH2, NCBP1, NCF4, NCOA3, NCOA5, NDC1, NDEL1, NDUFA10, NDUFA12, NDUFA2, NDUFA9, NDUFAF3, NDUFAF4, NDUFS4, NEK9, NELFB, NFXL1, NIF3L1, NIP7, NKRF, NMI, NOL10, NOL6, NOL7,
NOP14, NOP2, NOPCHAP1, NPLOC4, NUBP1, NUP133, NUP160, NUP210, NUP214, NUP50, NUP88, NUP93, OGFR, OGT, ORC4, OSBPL8, OSGEPL1, OXA1L, PACS1, PAF1, PAG1, PAIP1, PAK1IP1, PANK4, PAPSS1,
PARL, PARP12, PARP9, PARVG, PAX5, PDCL, PDK1, PDS5B, PEX3, PFN3, PGAM5, PGPEP1, PHF12, PHF21A, PHF6, PIGS, PIGU, PIH1D1, PIK3C3, PIK3R4, PIP4K2B, PITHD1, PITRM1, PLAA, PLD4,
PLEKHA2, PLEKHF1, PLSCR1, PLXNA2, PM20D2, PNPLA6, PNPT1, POLB, POLD1, POLD3, POLDIP2, POLI, POLR1E, POLR2B, POLR2E, PPA2, PPCS, PPFIA1, PPP1R16B, PPP2R2D, PPP4C, PPP6R2, PRCC, PREP, PRIM2,
PRKAA1, PRKCD, PRKD3, PRKRIP1, PRP4K, PRPF3, PRPF31, PRPF6, PTEN, PTER, PTK2B, PTPMT1, PUDP, QARS, RAB24, RAB30, RAB4A, RAB4B, RAB5A, RABGAP1, RABGAP1L, RACGAP1, RAD18, RAD50, RALBP1,
RARS1, RBBP9, RBL2, RBM19, RBM34, RBM42, RBM7, REL, RELB, REST, RFC5, RFT1, RGL2, RHOG, RIGI, RIOK1, RIOK2, RIOK3, RMDN1, RNASEH2B, RNF25, ROS1, RPF1, RPRD2, RPUSD3,
RRM2B, RRS1, RWDD4, S1PR4, SAAL1, SAMD1, SAMM50, SARS2, SART3, SASS6, SBF1, SCRN2, SCYL2, SDF2L1, SEC14L1, SEC16A, SEC23B, SEC24C, SEC61A1, SENP6, SETD3, SF3B3, SFT2D3, SH3GLB1, SIK2,
SIPA1, SIRT2, SIT1, SKP1, SLC16A1, SLC1A4, SLC25A12, SLC25A15, SLC25A20, SLC2A5, SLC38A1, SLC4A7, SLC7A11, SLFN11, SLFN5, SLIT1, SLIT3, SLU7, SLX9, SMARCA2, SMC1A, SMC2, SMG9, SMNDC1, SMPD4,
SNX14, SNX15, SNX5, SOS1, SP110, SPAG5, SPOUT1, SPTLC1, SREBF2, SRF, SRP19, SRP68, SRR, SRSF5, SSU72, STAM2, STARD13, STARD9, STK3, STT3B, STX12, SUGP1, SYNE2, SYNE3, TAF5,
TAF8, TAMM41, TANK, TAOK2, TAP2, TAPBPL, TARBP2, TARS2, TBC1D1, TBC1D12, TBC1D15, TBC1D17, TBC1D20, TBCC, TBX3, TCP11L1, TEX30, TFB1M, TFEB, THNSL1, THOC5, TM7SF3, TMC7, TMED5, TMEM126A,
TMEM167B, TMEM209, TMEM230, TMEM41A, TMUB1, TNFAIP2, TNPO2, TNRC18, TNRC6C, TOMM7, TOR1AIP1, TPCN1, TPP2, TRAF1, TRAPPC2L, TRAPPC4, TRERF1, TRIM23, TRIM25, TRIP10, TRIP4, TRMT2A, TRMT6, TTC21B, TTC39A,
TUBG1, TUBGCP3, TUT1, TXNDC9, U2SURP, UAP1L1, UBAP2, UBAP2L, UBE2L6, UBE2Q1, UBE3A, UBFD1, UBL4A, UBXN6, UBXN7, UCHL5, UFL1, UPF2, UQCRB, UQCRQ, USF1, USP18, USP4, USP40, USP47,
USP5, USP9X, UXT, VIPAS39, VPS25, VPS33B, VPS4A, VPS53, VPS72, WAC, WARS2, WDHD1, WDR24, WDR3, WDR59, WIZ, WNK1, XPO5, YIPF4, ZBTB2, ZC3H11A, ZC3H13, ZC3H14, ZC3HAV1L, ZC3HC1,
ZCCHC3, ZCCHC8, ZMPSTE24, ZNF143, ZNF598, ZNF787, ZPR1, ZWINT

Gene set: Lymphoblastoid BTO:0000773 X126.126 HM24.GM12878
